Set: phosphoinositide
Species: Homo sapiens
Database: Harmonizome dataset GeneRIF Biological Term Annotations
Set type: biological term
Association: gene-biological term associations from literature-supported statements describing functions of genes
Measurement: association by literature curation

Genes (146):
- ABCB1 (ATP binding cassette subfamily B member 1)
- ACAP1 (ArfGAP with coiled-coil, ankyrin repeat and PH domains 1)
- ACTN1 (actinin alpha 1)
- ADAP1 (ArfGAP with dual PH domains 1)
- AGAP2 (ArfGAP with GTPase domain, ankyrin repeat and PH domain 2)
- AKT1 (AKT serine/threonine kinase 1)
- ALYREF (Aly/REF export factor)
- ANGPT1 (angiopoietin 1)
- APP (amyloid beta precursor protein)
- APPL1 (adaptor protein, phosphotyrosine interacting with PH domain and leucine zipper 1)
- APPL2 (adaptor protein, phosphotyrosine interacting with PH domain and leucine zipper 2)
- AR (androgen receptor)
- ARAP3 (ArfGAP with RhoGAP domain, ankyrin repeat and PH domain 3)
- ARRB1 (arrestin beta 1)
- ATM (ATM serine/threonine kinase)
- BBC3 (BCL2 binding component 3)
- BCL2 (BCL2 apoptosis regulator)
- BCL2L2 (BCL2 like 2)
- CASP9 (caspase 9)
- CBLB (Cbl proto-oncogene B)
- CCDC88A (coiled-coil and HOOK domain protein 88A)
- CCNG1 (cyclin G1)
- CCNG2 (cyclin G2)
- CCR4 (C-C motif chemokine receptor 4)
- CD28 (CD28 molecule)
- CGA (glycoprotein hormones, alpha polypeptide)
- CHUK (component of inhibitor of nuclear factor kappa B kinase complex)
- CUL3 (cullin 3)
- CXCL12 (C-X-C motif chemokine ligand 12)
- DIAPH1 (diaphanous related formin 1)
- DOK1 (docking protein 1)
- DOK2 (docking protein 2)
- EDN1 (endothelin 1)
- EEA1 (early endosome antigen 1)
- ELAVL1 (ELAV like RNA binding protein 1)
- ERBB2 (erb-b2 receptor tyrosine kinase 2)
- F3 (coagulation factor III, tissue factor)
- FIG4 (FIG4 phosphoinositide 5-phosphatase)
- FLT1 (fms related receptor tyrosine kinase 1)
- FN1 (fibronectin 1)
- FPR2 (formyl peptide receptor 2)
- FYN (FYN proto-oncogene, Src family tyrosine kinase)
- GP6 (glycoprotein VI platelet)
- H2AX (H2A.X variant histone)
- HIF1A (hypoxia inducible factor 1 subunit alpha)
- HMGB1 (high mobility group box 1)
- HOXA10 (homeobox A10)
- HOXA9 (homeobox A9)
- IGF1 (insulin like growth factor 1)
- IGF1R (insulin like growth factor 1 receptor)
- IL10 (interleukin 10)
- IL1B (interleukin 1 beta)
- IL27 (interleukin 27)
- ILK (integrin linked kinase)
- INPP5D (inositol polyphosphate-5-phosphatase D)
- INPP5K (inositol polyphosphate-5-phosphatase K)
- IPMK (inositol polyphosphate multikinase)
- ITGA3 (integrin subunit alpha 3)
- ITGA6 (integrin subunit alpha 6)
- ITGAV (integrin subunit alpha V)
- ITGB1 (integrin subunit beta 1)
- ITGB2 (integrin subunit beta 2)
- ITGB3 (integrin subunit beta 3)
- KCNJ2 (potassium inwardly rectifying channel subfamily J member 2)
- KDR (kinase insert domain receptor)
- KIF13B (kinesin family member 13B)
- KRAS (KRas proto-oncogene, GTPase)
- LAMA5 (laminin subunit alpha 5)
- LAT (linker for activation of T cells)
- LCP2 (lymphocyte cytosolic protein 2)
- LEP (leptin)
- LHCGR (luteinizing hormone/choriogonadotropin receptor)
- LYN (LYN proto-oncogene, Src family tyrosine kinase)
- MAPK11 (mitogen-activated protein kinase 11)
- MAPK14 (mitogen-activated protein kinase 14)
- MAPK8 (mitogen-activated protein kinase 8)
- MCF2 (MCF.2 cell line derived transforming sequence)
- MGMT (O-6-methylguanine-DNA methyltransferase)
- MIR335 (microRNA 335)
- MMP1 (matrix metallopeptidase 1)
- MMP9 (matrix metallopeptidase 9)
- MTMR14 (myotubularin related protein 14)
- MTMR3 (myotubularin related protein 3)
- NCSTN (nicastrin)
- NFKB1 (nuclear factor kappa B subunit 1)
- NOS3 (nitric oxide synthase 3)
- NRP1 (neuropilin 1)
- PAK1 (p21 (RAC1) activated kinase 1)
- PDE3B (phosphodiesterase 3B)
- PDE4A (phosphodiesterase 4A)
- PDGFA (platelet derived growth factor subunit A)
- PDGFB (platelet derived growth factor subunit B)
- PDPK1 (3-phosphoinositide dependent protein kinase 1)
- PHLPP1 (PH domain and leucine rich repeat protein phosphatase 1)
- PI4KA (phosphatidylinositol 4-kinase alpha)
- PIK3C2A (phosphatidylinositol-4-phosphate 3-kinase catalytic subunit type 2 alpha)
- PIK3C2B (phosphatidylinositol-4-phosphate 3-kinase catalytic subunit type 2 beta)
- PIK3C2G (phosphatidylinositol-4-phosphate 3-kinase catalytic subunit type 2 gamma)
- PIK3CA (phosphatidylinositol-4,5-bisphosphate 3-kinase catalytic subunit alpha)
- PIK3CB (phosphatidylinositol-4,5-bisphosphate 3-kinase catalytic subunit beta)
- PIK3CD (phosphatidylinositol-4,5-bisphosphate 3-kinase catalytic subunit delta)
- PIK3CG (phosphatidylinositol-4,5-bisphosphate 3-kinase catalytic subunit gamma)
- PIK3R1 (phosphoinositide-3-kinase regulatory subunit 1)
- PIK3R2 (phosphoinositide-3-kinase regulatory subunit 2)
- PIK3R5 (phosphoinositide-3-kinase regulatory subunit 5)
- PIK3R6 (phosphoinositide-3-kinase regulatory subunit 6)
- PKN3 (protein kinase N3)
- PNPLA8 (patatin like domain 8, phospholipase A2)
- PRDX6 (peroxiredoxin 6)
- PREX1 (phosphatidylinositol-3,4,5-trisphosphate dependent Rac exchange factor 1)
- PRG2 (proteoglycan 2, pro eosinophil major basic protein)
- PRMT5 (protein arginine methyltransferase 5)
- PTEN (phosphatase and tensin homolog)
- PTHLH (parathyroid hormone like hormone)
- PTPRJ (protein tyrosine phosphatase receptor type J)
- RAC1 (Rac family small GTPase 1)
- RASGRP3 (RAS guanyl releasing protein 3)
- RHOA (ras homolog family member A)
- RPS6KB1 (ribosomal protein S6 kinase B1)
- SEC14L1 (SEC14 like lipid binding 1)
- SELPLG (selectin P ligand)
- SH2D1A (SH2 domain containing 1A)
- SH3PXD2A (SH3 and PX domains 2A)
- SH3YL1 (SH3 and SYLF domain containing 1)
- SHH (sonic hedgehog signaling molecule)
- SLC2A1 (solute carrier family 2 member 1)
- SLC9A1 (solute carrier family 9 member A1)
- SP1 (Sp1 transcription factor)
- SPOP (speckle type BTB/POZ protein)
- SRSF1 (serine and arginine rich splicing factor 1)
- STAT5A (signal transducer and activator of transcription 5A)
- SYNJ1 (synaptojanin 1)
- TGFB1 (transforming growth factor beta 1)
- TLR5 (toll like receptor 5)
- TNFRSF4 (TNF receptor superfamily member 4)
- TP53 (tumor protein p53)
- TPTE2 (transmembrane phosphoinositide 3-phosphatase and tensin homolog 2)
- TRAF2 (TNF receptor associated factor 2)
- TRAF4 (TNF receptor associated factor 4)
- TRPV1 (transient receptor potential cation channel subfamily V member 1)
- TSHR (thyroid stimulating hormone receptor)
- TUB (TUB bipartite transcription factor)
- VAV1 (vav guanine nucleotide exchange factor 1)
- VEGFA (vascular endothelial growth factor A)
- WFDC2 (WAP four-disulfide core domain 2)
- XIAP (X-linked inhibitor of apoptosis)
